GO term: acid-amino acid ligase activity
Species: Drosophila melanogaster
Database: Gene Ontology annotations
Description: Catalysis of the ligation of an acid to an amino acid via a carbon-nitrogen bond, with the concomitant hydrolysis of the diphosphate bond in ATP or a similar triphosphate.
Identifier: GO:0016881
Synonyms: peptide synthase activity
Parent terms: is a ligase activity, forming carbon-nitrogen bonds
Child terms with annotated genes: tetrahydrofolylpolyglutamate synthase activity (2); glutamate-cysteine ligase activity (1); glutathione synthase activity (2); phosphopantothenate--cysteine ligase activity (1); phosphoribosylaminoimidazolesuccinocarboxamide synthase activity (2); protein-glycine ligase activity (3); protein-glutamic acid ligase activity (8)
Aspect: molecular function
Evidence codes: IEA electronic annotation

Genes annotated directly (1):
- Fpgs1 (Folylpolyglutamate synthase 1): enables, IEA

Further genes annotated to more specific terms (18):
Gclc, TTLL5, TTLL6A, TTLL6B, Gss1, CG10494, Paics, TTLL4A, TTLL1A, TTLL3A, Ppcs, TTLL4B, TTLL12, TTLL1B, Gss2, TTLL15, TTLL3B, Fpgs2
